Seckel syndrome 8
Drosophila melanogaster, Alliance of Genome Resources disease annotations

A Seckel syndrome that has material basis in homozygous mutation in the DNA2 gene on chromosome 10q21.

Identifier: DOID:0070009
Synonyms: SCKL8; Seckel syndrome type 8
Parent terms: is a Seckel syndrome
Evidence codes: IEA electronic annotation

Associated genes (1):
- Dna2 (DNA replication helicase/nuclease 2): implicated via orthology, IEA based on DNA2 (Hsa), DNA2 (Sce)
